# short premaxilla

Organism: Mus musculus (genes given as human orthologs)
Source: Harmonizome dataset MPO Gene-Phenotype Associations
Set type: phenotype
Association: gene-phenotype associations from phenotyping studies of knockout mice
Measurement: association by various assays depending on phenotype

reduced length of the anterior and interior portion of the maxilla (Mammalian Phenotype Ontology, MP_0000091)

Genes (12):
- ARID5B (AT-rich interaction domain 5B)
- BRD4 (bromodomain containing 4)
- CREBBP (CREB binding lysine acetyltransferase)
- DLX5 (distal-less homeobox 5)
- FGF9 (fibroblast growth factor 9)
- HRAS (HRas proto-oncogene, GTPase)
- PHEX (phosphate regulating endopeptidase X-linked)
- SCHIP1 (schwannomin interacting protein 1)
- TCOF1 (treacle ribosome biogenesis factor 1)
- TIPARP (TCDD inducible poly(ADP-ribose) polymerase)
- ZEB1 (zinc finger E-box binding homeobox 1)
- ZIC5 (Zic family zinc finger 5)

Link: http://www.informatics.jax.org/searches/Phat.cgi?id=MP:0000091
